mitochondrial L-ornithine transmembrane transport
Candida albicans SC5314, Gene Ontology annotations

The process in which L-ornithine is transported across a mitochondrial membrane, into or out of the mitochondrion.

Identifier: GO:1990575
Parent terms: is a L-ornithine transmembrane transport; is a mitochondrial transmembrane transport
Aspect: biological process
Evidence codes: IBA biological aspect of ancestor

Genes annotated directly: involved in, IBA (4):
YMC1, YMC2, ARG11, CAALFM_C402080WA
